Organism: Gallus gallus
Source: Gene Ontology annotations
Aspect: biological process
Evidence codes: IEA electronic annotation

Genes annotated directly (1):
- PDGFRA: involved in, IEA

GO term: platelet-derived growth factor receptor-alpha signaling pathway
The series of molecular signals initiated a ligand binding to an alpha-type platelet-derived growth factor receptor (PDGFalpha) on the surface of a target cell, and ending with the regulation of a downstream cellular process, e.g. transcription.
Identifier: GO:0035790
Synonyms: alphaPDGF receptor signaling pathway; PDGF receptor-alpha signaling pathway; platelet-derived growth factor receptor-alpha signalling pathway
Parent terms: is a platelet-derived growth factor receptor signaling pathway
